# telencephalon (part 1 of 2)

Organism: Homo sapiens
Source: Harmonizome dataset TISSUES Text-mining Tissue Protein Expression Evidence Scores
Set type: tissue
Association: protein-tissue associations from automated text-mining of biomedical literature
Measurement: association by text-mining

An enlarged anterior or upper part of the brain; especially: the expanded anterior portion of the brain that in higher mammals overlies the rest of the brain, consists of cerebral hemispheres and connecting structures, and is considered to be the seat of conscious mental processes. (BRENDA Tissue and Enzyme Source Ontology, BTO_0000239)

Genes (4798):
BDNF, TH, FOS, PVALB, CHAT, ACHE, DRD2, HTR1A, GRIN2B, CALB1, GRIA1, NGF, DCX, GAD2, CREB1, CA4, RBFOX3, GFAP, GRIN2A, SYP, PDYN, CALB2, NPY, CNR1, TAC1,
SLC6A4, SST, CRH, GRM5, CASP3, MAPT, PENK, CHRNA4, MAP2, HTT, APP, RELN, GDNF, GAD1, NPS, MAOB, CCK, GRM1, NR3C1, COMT, NTS, SOD2, OPRM1, SYN1, APOE,
SLC18A2, GABBR1, PSEN1, NES, CALM2, GRM2, CALM1, CALM3, CORT, CDK5, MAOA, BCHE, SLC1A2, POMC, DDC, ADCY2, CAMK2G, NTF3, AKT1, CA1, SMUG1, SLC17A7, JUN, GRIA2, BAX,
ADORA1, GPX1, PPP1R1B, GPX4, MEA1, GPX5, TPH1, FGF2, GAP43, AIF1, NGFR, CRHR1, GAL, CAT, PRNP, SLC6A1, DNAH8, DLG4, FOSB, MGAM, DAD1, HOMER1, IL1B, EIF4G2, NR3C2,
GLUL, GRIK1, SLC17A6, GYPE, ARC, SLC1A3, MARCHF7, HSPA4, DNTT, BACE1, GRIA4, ENO2, HTR3A, MBP, CA13, DBH, ESR1, TRH, MECP2, ADORA2A, GPHN, NTF4, INS, MAP4, NRGN,
SDF4, GDF5, SLC32A1, FMR1, PNOC, PAX6, NRG1, LRRK2, PORCN, GSK3B, TAP1, DISC1, TACR1, DRD3, SLC6A2, DECR1, DRD4, TBR1, EGR1, NDUFB11, HTR2C, NCAM1, EMX1, ABAT, HCRT,
PAFAH1B1, IGF1, SLC18A3, MTOR, PHF1, DRD1, PTGS2, SLC6A3, HCN1, ADCYAP1, MAP1B, EMX2, GRM7, SYT1, SPG11, SNCA, RICTOR, GJD2, SHH, PPP1R9B, FOXG1, PDE10A, OLIG2, GNRH1, VIM,
DBN1, GRM4, GRIN2C, MME, VIP, GLB1, PICK1, ASCL1, GRIA3, KARS1, GRN, TNF, AQP4, AVP, PSENEN, FAAH, CNTF, NEFH, RTN4, S100B, ESR2, SCN8A, HNMT, TARDBP, MAPK8,
EIF2AK3, CAMK2A, GCH1, TSPO, GSR, SRC, IGKV1-17, TP53, FYN, CCKBR, GCDH, MAPK3, CTBS, SEMA3A, OXTR, DPYSL2, ALB, HMOX1, NLGN1, HRH3, GRIN2D, C9orf72, DNM2, RGS4, NSF,
ADA, H3-3B, H3-3A, H3-7, NEUROD1, PITX3, RPIA, GLS2, LEP, CA3, BCL2L1, GRIN1, FTH1, AR, PTPA, FTL, PANK2, L1CAM, ACE, DTNBP1, MFGE8, NOTCH1, NEFM, MARCKS, GLS,
EPHB3, PRKN, OPRL1, SLC17A8, CAMK4, VLDLR, ERBB4, AIFM1, CA14, PLAT, PTK7, NRTN, TPH2, NTN1, KCNQ2, ACTB, BCL2, CAMK2B, PLA2G1B, ACTG1, HDAC9, BSN, IL6, TUBA1A, KCNC1,
ICAM5, CASP9, CAST, LGI1, HPCA, SYN3, HCN2, SCN1A, EPHA4, FGF1, NEUROG2, SLC1A1, SNAP25, EDA, KCNA1, PRL, ASIC1, SNCB, PARP1, GSX2, NT5E, ADRA2A, RAC1, PSEN2, NOS3,
CDC42, CCKAR, GAPDH, RAC3, SYN2, IDE, PDE4A, GNA15, PTN, SCN3A, NCAN, GNA11, PTPRZ1, FGFR1, RTN4R, TNR, FUS, MAPK14, ADCY8, PYY, RAB3A, DLG3, GUCY2C, CA12, DLX1,
DLG1, NPR1, CALCA, LSAMP, SHANK3, PCNA, SV2A, CNP, GALR2, UCN, CNOT2, COX5A, PREP, PNMT, CDH2, STMN2, CRHR2, KCNA2, NKX2-1, MMP9, NOL3, STX1A, PTEN, NRCAM, OXT,
CASP8, GJA1, PINK1, SNAP23, RNASEH2A, NPAS4, LHX6, NGB, CARTPT, ATXN3, YWHAQ, FOXP2, PTPRD, NEFL, GALR1, TRPV1, GRIP1, FEZF2, TJP1, SATB2, GRM3, SHANK1, ITPR1, CPLX2, SYT4,
ODC1, CTSD, PTPN11, ANK3, HSPA8, GSTA4, BCS1L, ADCY1, UBE3A, GRM8, GHRL, OTX2, CHRM1, LRP8, P2RX7, EFNA5, GSTA2, ADNP, PTPN12, KCNMA1, SRR, KCNA4, NF1, MMD, GSTA3,
ALDH5A1, GRIK4, GSTA1, SCG2, NLGN2, TECTA, NEUROD2, CD68, PPARG, LEPR, CTSB, HRH1, PER2, CSN1S1, CHRM2, SLC30A3, KCNN3, DNM1, ATP13A2, CA2, HOMER2, LHX2, SLC12A6, CPLX1, SIRT1,
ADRA2C, TNC, FN1, FGF8, CRMP1, TF, RYR1, CBS, DPYSL3, VAMP2, NTRK2, TACR3, ALPP, EN1, PEBP1, MAP3K11, CLU, DBI, KCNQ3, ALPL, KMO, EGR3, FABP7, INSR, EFNB3,
CSTB, FABP3, CARD17P, CS, ALPG, TRPC5, ADAM10, RASGRF1, CAMP, ADCY5, RGS2, CNTN2, DES, BECN1, OTX1, TSC2, AADAT, CPE, MAG, EPHA5, NR4A2, MNX1, ISL1, NLGN3, SULT2A1,
HDC, REST, RBM10, GRP, INA, SEMA3F, RPS6KA5, FKBP5, SP8, ADAMTS2, HK1, STAT3, VGF, TCEA1, SLC11A2, GNAQ, EHMT1, ITGAM, APOD, DLST, ELANE, EPHB2, HES5, FKTN, DMD,
DDIT3, XPNPEP1, COPS2, DNM1L, HSPA1A, NFKBIZ, MRAP, RGS7, TGFB1, GLI3, PLCB1, ADCY3, CREBBP, SERPINA6, SUCLG2, SLC16A7, CP, PANX1, GPR88, RASD2, NOS1, IL1A, DAO, AHSG, TMEM245,
SP6, SACS, SSTR2, KCNC2, CHRNA7, OPRK1, ZNF804A, HDAC2, SNCAIP, BCL11B, SNCG, DYRK1A, DHX9, AGER, CRYAB, CDH8, MRPS7, KCNJ10, NRP2, ADGRG1, MGLL, TRIM37, HIF1A, DNMT1, TMTC1,
RPS6KB1, NTSR1, ACO2, THY1, GPR162, HTR2A, APLP1, EDN1, DSCAM, DLX5, ITPR3, WWC1, LDLR, FLNA, CAMKK2, APLP2, EPHA7, SEMA6C, SOX2, ZFYVE26, SLC8A1, ADRA1D, RGS9, TFRC, ATF4,
MDH1, AMER1, TRNAU1AP, CDC5L, DSE, OPHN1, NPTX2, GRIK2, CACNA1B, SCN2A, NRN1, IL1RN, THAP1, ADCY7, CTNND2, NRXN1, LHB, ITGA2, NFE2L2, SNAP91, GRIN3A, SRPX2, HSD11B2, NCS1, CACNA1C,
ANOS1, BCL2L11, SLC8A2, NPFF, APEH, MC4R, GCG, CNTNAP2, NOTCH4, PARK7, CXCL12, PSD, ADK, KIDINS220, RACK1, GPER1, SLC1A6, LHX5, BCAN, SERPINE2, KIAA0319, CREM, MDH2, ADCY9, NDEL1,
PLP1, PTPN3, CHMP2B, NPSR1, DLL1, ENO1, GALC, SCGN, SGK1, SNAPIN, ZBTB18, ADCY4, NOTCH3, HTR5A, HSP90AA1, CALY, ADRA1A, PPP4C, SGCE, ADRA1B, KNG1, CASK, DCTN1, UBB, OCLN,
FGFR2, KCNK9, OPA1, CNTN6, CHRM4, UBC, ARRB2, ANKK1, VAPA, CCL2, UCN3, STX1B, CLOCK, DNAAF4, HEXA, PTGDS, ST8SIA4, EFNA3, KCNC4, SYNPO, APBB1, NEUROG1, SLC2A1, SSTR1, IRF6,
LAP3, NRP1, UNC13A, PCDH11X, ARRB1, PDE4D, IARS1, SOCS2, DCDC2, ADRB1, NLE1, KCNJ11, ARX, GABRA1, ASPM, ROBO2, HCRTR1, RCVRN, DCLK1, STAU1, PKM, MTR, RLN3, SHANK2, CDK5RAP2,
LRPAP1, VEGFA, RGS7BP, HTR1B, ADCY6, IMPA1, CTSS, CHST3, GJB6, DAOA, PCDH17, TAT, CHGB, WNT3A, LHX9, CACNA1A, CDKL5, SV2B, IL1R1, PRSS3, OGG1, RPS27A, DCC, LIMK1, CX3CR1,
TFAM, EIF2S1, SIRT2, NAA10, OMG, ARHGEF9, AMPH, SYT2, G6PD, SLC17A5, MYEF2, CASP6, PROX1, MFN1, GABRA4, PGLYRP3, NPY2R, PROKR2, CUX2, SPG21, PPP3CA, PLA2G6, PPY, TNFRSF1A, DAG1,
CABIN1, SEPTIN5, CAMK1, DTNA, OGDH, PDE4B, HAND2, CLDN5, VPS13A, RND2, MMP2, CHRNB2, TOR1A, CHGA, TTR, NEUROD6, ZHX2, TYRO3, KIF17, IGF1R, NSG1, HSPA5, MCPH1, AVPR1A, TRPC3,
SLC7A11, PRKAR2B, NPBWR1, PSAP, STXBP1, SPAST, LPP, GABRA5, MAPK1, GALR3, NDE1, HMOX2, NT5C1A, SYNGAP1, ADRA2B, PNMA2, CPEB1, MT3, SORT1, ST8SIA2, LXN, KCNJ4, ABCB1, SPTBN4, CCND1,
GPR37, KCNAB1, HTR1F, PLXNA4, SYNJ1, TUBB2B, EGR4, ELAVL3, TLR4, EEF2, TOMM40, PTCH1, NPPA, PLK2, CD4, PCDH11Y, GLUD1, PPP1CA, RET, CELSR3, MAP1A, DNAJB1, WFS1, ATG7, SYVN1,
PPP3CC, OPN4, SYNPR, ADCY10, HIP1, TRPC1, DLD, RB1, CHRFAM7A, DPYSL4, CLIP1, STRN, KCNJ12, TXN, NELL2, GPM6A, AGPS, UBE2K, EFNB1, POLG, SLC25A12, MOG, GPR6, GHRH, RHO,
PCLO, UCP2, PACSIN1, RXFP3, NEO1, MAP6, DPYSL5, GBA1, NFKBIA, MAPK9, NPAS2, TAAR1, SRGAP3, ADO, IDH1, SPTAN1, ABCC8, F2, MEF2C, GOT2, RIMS1, PPIF, GABRA2, TRPC4, PDE5A,
CC2D1A, FKBP1A, PANK1, PER1, UNC13B, NPAS3, NOG, NR2E1, ADRB2, ICAM1, CDNF, GHSR, HTR4, PTGS1, KCNA6, SSTR3, SIX3, XIAP, RYR3, RORB, FEV, GLI1, MCHR1, KALRN, CDH4,
SORL1, WDR62, SLC38A1, ROBO1, NTNG2, SSTR4, NEUROD4, ACP4, NCOA1, TMEM106B, BMP4, GABRB2, PROK2, ANXA5, ELP1, CTTN, JAK2, ARPP21, KCNJ6, LRP5, HTR1D, VSNL1, CASP2, SRF, PDPN,
HDAC1, EPHB1, CABP1, HDAC5, CNIH2, B3GAT1, PKLR, FGF17, MANF, NEXN, OLIG1, ARF6, ZEB2, ANK1, NAA50, RPS6KA1, FGFR3, RD3, CPEB3, STX8, PTS, IGF2, APAF1, PDE1B, SMPD1,
HDAC4, VAMP1, EN2, RPS6, GAMT, EFNA2, NPW, SERPINA2, PDE2A, EZR, SLC29A1, GOT1, HRAS, VCP, LRRTM2, TARP, CYP19A1, ATP11A, LRRC7, RORA, NTRK3, PPP2CA, SV2C, PTK2B, PLG,
GDA, TMOD2, SLC30A1, NR4A1, MDGA1, PPP1R12A, UCN2, ACTN2, TMEM11, KLK15, MMUT, ANPEP, EIF4E, RGS10, CX3CL1, RDX, SEMA3C, LMX1B, IDO1, KCNH5, MYO5A, FASLG, MDK, IL1RAPL1, GUK1,
HCN4, PFKM, EPOR, YWHAE, MSN, LATS1, IAPP, NECTIN1, TIAM2, DNMT3B, DICER1, NOS2, HMGB1, NPC1, INCA1, RPH3A, TPM1, HAP1, ACP3, NAPEPLD, MYRF, IDH2, GABRB3, SLC25A3, EGFR,
MAS1, PTH2, DAP, POU4F1, CLN3, AVPR1B, KCNJ2, GRK2, MAPK10, SCN10A, SYT10, CHRM3, COX20, CDK4, SLITRK5, JUND, CSPG5, PHLPP1, JAG2, CALR, XRCC6, PLXNB1, KLK4, PAK3, NPY5R,
CDH6, FOXP1, SLC4A10, PITX1, PPP1CC, SOX1, PPP1CB, AACS, CDH7, CBLN2, NPAT, PDSS1, CAV1, ASPA, TRPC6, PAH, RGS14, FOLH1, REM2, PLXNA3, NRXN3, NDUFV2, GJC1, HLA-DOB, ATXN2,
AKT3, KCNJ3, GABRD, DDN, HDAC6, FZD1, TIAM1, ALDOC, PDE1A, SLC6A7, DRD5, ENTPD1, DLGAP3, NPTX1, MRI1, PICALM, CBLN1, XBP1, SLC1A5, SNED1, EDN3, CNOT1, PFN2, QDPR, PSMC6,
CD44, AFDN, CUX1, METTL13, NFASC, PNKD, BHLHE22, LMX1A, PDHA1, CGA, TAC3, KCNK2, SIK1, NAIP, HSPA1B, KCNJ9, PPIA, PPP5C, LINGO1, SLC12A5, TXNL4B, CYP46A1, MFN2, VPS35, SPTA1,
PAF1, NCSTN, CNTFR, SHC3, ASTN1, H4C3, H4C2, H4C1, H4C6, H4C5, H4C4, H4C12, H4C11, H4C9, H4C8, H4C15, H4C14, CST3, EPO, H4C13, ALDH1A1, H4C16, FKBP4, PLA2G4A, KLF10,
PDXK, DHCR7, CDH19, PPT1, PCDH9, RAB3GAP1, HSPA9, SUMO3, P2RX2, UNC5A, RND1, NFIA, VDAC1, NFATC4, RGS8, PRIMA1, COX4I1, ARPP19, PRDX2, EFNB2, BLVRA, GUSB, PGPEP1, EGR2, PLXND1,
NAGLU, PKN1, KCNB2, MC1R, CD200, LOX, ARF3, SCX, SP4, BAIAP2, ACKR5, SEZ6, GNB5, CXCR4, NOC2L, SLC25A14, FGF20, PLEK, YWHAH, MPO, HPRT1, B4GALNT1, MCM8, HAND1, MOBP,
TBX1, NPEPPS, CRTC1, PAK1, CDK5R1, ATP2B2, EDNRA, MEIS2, WARS1, ALOX5, ENTPD3, TSC1, GNRHR, ACD, ZDHHC17, SLC5A7, SQSTM1, SEMA3E, ARHGAP32, GAN, PCDH10, UBE2S, FTCD, FXR2, NDRG2,
HTN3, MMP12, MGP, ATF6, PPP3CB, SUMO2, ATP2B1, DIABLO, DUSP1, ARHGEF12, POU3F4, PDE7B, GSN, PTPN5, GBX2, ATXN7, DDO, HGFAC, SULT1A4, KIF3A, CLN8, DKK1, ADORA3, LGALS1, PTH2R,
PRSS12, NADK, PYGL, CLEC3B, MARK2, TAGLN3, JPH3, ARFGEF2, SOCS3, KYNU, SLC16A2, TYR, SMO, TACR2, SMPD2, MAP3K12, RIPK1, PYGM, NPAS1, MAP2K1, PPP6C, FSCN1, ITM2B, BOC, TNS1,
SORCS2, KIF1A, AP1G1, PYGB, PHB1, RASGRF2, FOSL1, LIPC, SOD1, CPA6, PPP3R1, LRRTM1, RIPK4, ATP1A3, TPP1, HSD11B1, TRPC7, EOMES, ATM, AGRP, DYNLT1, SIRT5, EFS, SNORA29, TLK2,
KCNJ8, KYAT1, CD59, CYLD, PPP2CB, NPB, PTGES, MLX, BCO1, C1QB, ATP6AP1, GLP1R, CXXC5, PSMB4, DGCR8, DBX1, DNMT3A, PC, ATG5, DLGAP1, KDM5C, CDR1, DNPEP, WNT5A, NTSR2,
MAP2K4, SULT1A1, GABARAP, BMP7, TRPM7, POMGNT1, HNF4A, PRKCI, PPEF1, PGR, EPHA3, DTNB, QPRT, SH3RF1, CCL3, TAF1, AP2M1, EMG1, KCNK10, P2RX4, GRPR, LMNB1, GLRA3, EDNRB, SH3GL2,
CYP2D6, CST7, CLN6, HTRA2, APPL1, DLX6, DOP1B, MAP3K5, DARS1, REN, MMP3, DGKB, IRS1, VCAN, CHRNA5, ITPKA, SEMA6A, MCF2, UCHL1, IL2, AGA, CTSC, RAC2, SLC12A1, NCK2,
GCLC, SPAG9, SCN1B, ERVW-1, IFITM3, SEMA4D, PRDX6, CYP2E1, AP1M2, PANX2, HAAO, TRHDE, FARP2, STAR, KCNQ5, ATP6V0C, WDR20, NUMB, DEAF1, DLGAP2, CSAD, ENDOG, POLR3A, GHR, ADCYAP1R1,
NPTN, VIPR1, WNT8B, RAP2B, RAB1B, HRH2, SAR1A, RTN3, PROM1, PSPN, CCR5, WNT7A, ABHD6, POU3F2, LGALS4, PRLH, HSP90B1, ATF3, SDC2, KCNK4, UNC5C, KIRREL2, PRSS21, GFRA1, IGBP1,
DENR, FEZ1, PRG4, PEA15, PDE8B, CKMT1B, MIR137, FBXO17, ASIC2, NAPA, ARHGAP18, CHRNB3, PER3, BIN1, GNPTAB, SOX10, PPFIA1, MDM2, AGT, PTER, HTR3B, EIF4EBP1, IL10, CPB1, CCND2,
STX3, FGF14, IL18, ARSA, IREB2, DYNC1H1, SOX11, TNFRSF19, TUBA1C, PROS1, BTNL2, RPS6KA3, VAX1, ZNF503, QKI, RGMA, MTHFR, C19orf12, CHN1, SYCN, CKB, CBLN4, NEDD4, PFN1, DUSP6,
LMO4, HSF1, GJB1, FUT4, LARS1, SPG7, MEF2D, UNC5D, PCDH20, BACE2, LAMA2, GIT1, CRBN, STAU2, PTPRF, DHCR24, ENTPD5, ATP5F1B, PRDX1, GMFB, PTF1A, DSCAML1, HPCAL1, MAPK7, COA8,
VPS72, CEND1, NRG3, MECOM, KIF2A, LAMB2, H1-1, YWHAG, PDE7A, SLC2A8, NMUR2, KISS1R, FOXO6, DNAJC5, CPAP, GPSM1, SLITRK1, WNT1, SCO2, CTSA, ABCA1, CLCN3, SIRT3, STIM2, MAP3K13,
CHM, PLAU, ADM, ADAM17, ALS2, CRHBP, CSPG4, CDKN1A, NECAB1, POU3F3, RHEB, PPP1R1A, DAGLA, GDI1, CRYGD, PCLAF, SPOCK1, RTN1, TGFB2, PPP1R15A, TCHH, ECI1, STMN1, PGK1, CIC,
CNTNAP1, ACO1, RRN3, NHLRC1, KCNN2, ADNP2, KLF9, DIO2, HP1BP3, PLCG1, CKAP2, CASP7, HMGCR, REL, SEMG1, NTM, ID2, CYP2D7, RBFOX1, FGF13, SEPTIN7, CACNA1G, NR4A3, SEPTIN3, PLA2G7,
PRDM8, PCDH8, KCNAB2, KIF5C, CTXN2, MSRA, PLD1, GADD45B, UBQLN1, SPOCK3, THOP1, NQO1, UBA52, RAB8B, ZIC2, HDAC3, GSX1, GLUD2, MAGI2, TIMP1, PRCC, MAZ, NACC1, CRYZ, DVL1,
KCNH3, CXCL10, SLC6A11, LHX8, PNPO, AGO2, MAPRE3, PARD6A, PCP4, NDUFA1, BBC3, LHX1, TNFRSF1B, SCTR, CLSTN2, OTP, KCNA5, ANKRD23, BNIP3, STIP1, TES, THRA, SOX5, SRGAP2, CCDC88A,
LAMP1, CLN5, ANXA7, GNAL, PPFIA3, STARD13, APH1A, MCM2, PCDH18, NMB, CDK16, CFD, ECE2, BARHL2, KEAP1, SEMA7A, SLC22A3, EPM2A, UGT8, RHOQ, RAPGEF2, KCTD12, PKD2, SARS1, RPL13A,
PAM, NCDN, DAB1, AKR7A2, CTNNA2, PLD2, GLRA1, CCR2, FXN, TLE1, CAV2, MET, SLC40A1, SLC9A5, FCSK, NETO1, RYK, FLT1, GPR55, TADA3, JAKMIP1, SLC25A19, TRAPPC4, ERBB3, VSX2,
EEF2K, PGRMC1, TFIP11, KLK1, HLA-B, PLAAT5, DAGLB, AMT, CALHM1, IMPA2, SIRT6, FOXN4, NFIX, DGKE, UBQLN2, RAB8A, SLC25A27, NPPC, OXR1, ATOH7, UAP1, STUB1, CADM1, TGS1, LRFN2,
RRAS, PNPLA6, IDH3B, IFNB1, SIRT7, CD34, ADGRB1, TYROBP, CADPS2, DGKG, SLC4A8, ALDH2, PADI2, PLXNB2, ARHGAP33, IKBKG, S100A6, CDH9, KCTD8, PCDH1, PCM1, ADGRB2, NR1D1, DHRS9, POLDIP3,
CACNA1H, IFNA1, SEPTIN11, SIM1, SLC10A4, TPI1, STARD6, RYR2, CASR, TTBK1, GAST, YWHAZ, NECAB2, KIAA0319L, GSK3A, SLC8A3, MICAL1, SP1, SURF1, ATXN1, ELAVL2, GPR85, SUOX, JAG1, ATCAY,
PMCH, NKX2-2, RHOT1, FAT1, NCF4, FADD, IL1RAP, CPN1, DPP10, PLPP6, FRZB, TRIM3, WDR4, PRODH, SHISA9, PDGFB, SIRT4, CNGA2, DOCK7, HNRNPU, ZDHHC8, CRY1, TUBB, PISD, F2R,
MAP2K3, P2RX1, USP14, NBPF1, HBEGF, PCSK1N, FFAR1, LGI3, CTSL, GNRH2, CSF1R, DGKQ, ASPNAT, RTN4RL1, FST, POU4F2, DYNLL1, CHD4, RCOR1, PNMA1, CPNE6, NCKIPSD, TUBG1, MADD, GRB2,
FIG4, OPN3, PHGDH, PCDH7, FDX1, WNT7B, MCM7, OPALIN, NMS, GJC2, BAG1, RPS19, FRS2, NFAT5, TLR2, TUBB2A, STAT1, GSTM2, CR1, SERF1A, SERF1B, ARTN, RGS6, KCNIP1, DOCK3,
SELENOM, CAPN15, RAP1GAP, PRDX5, LRFN3, PCNT, ITPR2, ENTPD8, MAEA, NUMBL, RND3, FZD9, HYOU1, VASP, KISS1, TGM2, FURIN, ROBO3, STIM1, RAPGEF4, PTMS, MRTFA, UBE2H, VCX3A, QPCT,
LIN7A, GRK6, TRANK1, SYNDIG1L, NPC2, TUBA8, LGALS3, RAB5B, WDR41, LGTN, PPARA, GUCY2D, RANBP3, ACAN, MBTPS1, ZBTB20, PRDX3, HTR7, LDHA, AKAP5, KIF1B, STK38, CDKN2A, RBPJ, EPB41L1,
FIS1, NDFIP1, EFHC1, ARHGDIA, M6PR, CRAT, SYT7, FMN1, PURA, CLCN2, MYLK, SLC12A7, CNTN1, RASGRP1, CYCS, CAPN2, CAMK2D, RPS3, STK25, SDC3, AMBRA1, NETO2, NOCT, GPR17, NDUFV1,
SLC24A1, GPRIN1, NDN, SPON1, PRLR, PCBD1, BTBD9, TAMALIN, CXCL1, KHDRBS3, RASD1, LYZ, CTXN3, TNFRSF21, PTPRC, ATP5PF, VEGFB, ARHGAP35, PGF, KCNN1, WDR45, GABRG2, A1CF, NISCH, SLC6A6,
ADGRL3, HIVEP2, HNRNPA2B1, DDAH1, ZNF185, YWHAB, PLXNA1, MARK1, ENTPD2, SNN, CELF4, F8, SPP1, ERN1, FLOT1, DRAXIN, DIO3, KIF5B, HSPB1, LRCH4, ALDH7A1, NEXMIF, ADAM22, ALG10, PID1,
CAMK1G, PI4K2A, LINC01551, IMMT, RCAN1, ALG1, HSD3B1, FCN3, NOVA2, WASL, IL31RA, GRK5, ARID1B, EPHA6, NEGR1, CTNS, FGF5, PTBP1, SETD1A, TRPV4, AP2B1, NPTXR, BBS2, TFAP2A, DAXX,
DMPK, ARHGEF6, ATP1A2, H2AX, NCK1, SYT17, KRIT1, TRPM3, MIR107, WDFY2, SOD3, GLRA2, VDAC2, SPTBN2, RNPEP, KLF7, RARS1, AXIN1, HCN3, UNC80, DDHD2, ITPKB, MMEL1, ITSN1, TXNDC9,
TAAR5, CPB2, ATP2B3, GPR39, AQP1, KCNJ13, FGF22, BSCL2, AUTS2, MAP2K7, GLG1, IDH3A, CELSR2, ALLC, CD9, OPTN, AGO1, RPGRIP1, TWNK, SLCO1C1, PPARGC1A, AVPR2, OGT, LARGE1, MAB21L2,
CBR1, FOXB1, WNT3, RHOA, FGD1, SYT11, AP4B1, CANX, CLTB, LIFR, SEPTIN6, MPIG6B, SCAMP1, HTR6, NOTCH2, SLC4A4, SELENOS, LMTK1, ASRGL1, EEA1, SORCS3, CHL1, TIPARP, HBA2, PRTN3,
DMRTA1, SGPL1, ATOX1, PEMT, RELA, ZNF347, KAT5, TPT1, ATF2, KEL, BTBD3, FOXD3, NRF1, MGAT4C, FTO, TKT, HCCS, MDGA2, EIF4EBP2, TFCP2, MS4A6A, DGKZ, PCMT1, FZD3, NECAB3,
AKAP1, PCDH19, SERPINE1, SIM2, GGT1, KIF13B, SRY, PTH, ATP7A, AANAT, SPIRE2, OPRD1, UNC5B, SLC5A3, NPBWR2, NRL, CFL1, WNT2B, NNMT, PSIP1, NSMF, HCRTR2, GLTP, CARS1, LMNA,
AFP, SCRT1, ASS1, FA2H, BANF1, FOSL2, COX8A, BDH1, BMP6, NUDCD3, EEF1A1, CLSTN3, DPP6, RPL37, CPLX3, JUNB, GRID2, PCSK1, ANXA2, SH3GL3, PTGER4, PIDD1, SYBU, PHYH, PDHB,
CAMK2N2, LILRA6, OR11H1, NMNAT1, KCNIP4, SERPINB6, EPS8, DLAT, SLC38A2, APBA2, C1QTNF5, CYP2B6, TBP, TXN2, PPIG, PAPSS1, SSTR5, ECE1, CD200R1, DCLK2, NOTCH2NLA, IER3IP1, TDO2, LY6H, STXBP5L,
ACLY, CYFIP1, MIF, SEMA4C, VWF, ST13, GADD45A, LDB1, EPS15, ELL, DGKA, CHD7, HEXB, CTRL, MC3R, LMO3, KHDRBS1, HSP90AB1, KDR, TP63, GATD3, EBF1, IQSEC2, KLHL2, FOXO1,
DNASE2, SPOCK2, RGS3, IDH3G, TRAK2, VCX, SLC6A15, MT2A, CRP, TTC27, HCAR1, CSN3, SULT2B1, SLIT1, BAG3, GTF2I, ZNF124, HPS1, TXNRD1, EFHD1, KL, VCX2, ZFHX3, DST, TSNAX,
INPP4A, TMBIM6, ZNF345, ISL2, TRIM25, MLC1, PEX19, DDX11, RPL28, BRD1, WAS, DNM3, PRRT2, CTSE, TIMP3, AASS, PCSK2, ENPEP, DPP7, RHOB, CNTN4, CYSLTR1, NALCN, HGF, GPC1,
RBX1, AXL, NR0B1, VCX3B, CHST15, FXYD1, RAB9B, SLC6A17, TAF1L, HPGDS, CDKN1C, MEF2A, HSPD1, IQSEC3, PAX2, NFIB, LGI2, EPN1, SRSF2, AGAP2, NR2C2, PON1, AKR1B1, NGDN, PRICKLE2,
CLIC6, POLR3B, NTRK1, ELOVL5, MIR212, MAPKAPK2, CTBP2, AKAP13, ENOSF1, ARHGAP1, RGMB, NTN4, EXTL3, TRA2B, TLR3, HSD17B10, ATL1, TPM3, RBPJL, IFT122, FBXO7, FXYD6, DUSP8, KIF26B, UPF3B,
DGKH, CINP, LAMP2, TET1, TENT2, DFFB, P2RY2, CYP7B1, PDE9A, CLCA4, TGOLN2, PALLD, MEIS1, GRIN3B, DNAAF10, HESX1, CRY2, GALP, PTAFR, CDKN2D, CDK2, AFM, EIF2B2, STX12, CNR2,
HMBS, PCSK7, CYP11B2, NGEF, CRADD, RGS11, DOCK1, CHRNA2, MBD1, WIPF3, FGF9, GIGYF2, SRCIN1, CXCR2, PKIA, CALCB, MYD88, MAP1LC3B, HBA1, CLEC10A, PLA2G2A, SRI, EIF2AK4, NLN, SLC16A4,
IFITM2, NAV1, RAB3C, NUP62, NDUFS1, DAND5, CSNK2A1, TERT, ABCA8, CDKN1B, GPR52, TTC3, NCBP1, CDH11, CELF2, SLC5A8, RANBP9, LTA, VDR, SPMIP3, CSF2RA, ADGRL2, MOGS, PITPNA, PTDSS2,
PDGFRA, TMEM50B, TMEM163, SKAP2, STMN3, SNPH, ALDH1B1, SYT3, ECI2, PRRC2A, PQBP1, KCNS3, ANXA6, KIF20B, MED12, LRFN1, ATP5PO, BMP8B, STRN4, GJB2, CDH3, SLC9A6, PFN4, WAPL, NEIL3,
CA8, PDPK1, SUB1, FAIM2, KIF5A, DVL2, SERPINC1, SIAE, BEST1, NNAT, TRADD, HNRNPH2, MYO6, RTN4RL2, TDP2, EPGN, PAOX, MIB1, HSPB8, CEP170, FDPS, WNT2, DSC3, PRKG2, GABRA3,
NXPH1, ADAR, PDE8A, VEZF1, SERPINB1, KLK8, ADAM23, CDK5R2, GORAB, GJC3, GNG2, SMAD4, IRS2, FOXA2, AIMP2, SET, NF2, GRIP2, ACP2, PRKDC, RNF19A, AKAP9, ELSPBP1, P4HB, PDLIM5,
OR13H1, THRSP, RANBP2, AKAP7, PRKG1, CACNB1, EFNA1, HOMER3, SLC35D3, NUDT1, GNAI1, SAT1, ALK, CDIN1, TMCO5A, ASB12, NTNG1, MAP4K4, MSI1, ARF1, XK, TNN, CCT2, FEZF1, SAG
